PHF20 (PHD finger protein 20)
Homo sapiens, ChEA3 tissue library, osteoblast

Content: genes co-expressed with the factor in samples of this tissue

Co-expressed genes (300):
SECISBP2L, CTTNBP2NL, GNAQ, TRAF6, SHOC2, USP47, ANKRD50, PJA2, ARSB, AKT3, ROCK1, FAT1, CRYAB, DOCK7, INHBA, RAB11FIP2, GSK3B, LRP6, BMPR2, RAB3GAP1, MYO1B, GNB4, FERMT2, UBR3, SCAF11,
HOOK3, ZFR, MSRB3, RC3H2, ZNF565, SOS2, ENAH, CALHM5, VCL, MTMR9, SYNJ1, STAM2, RAB30, RBAK, WDR47, CCSER2, RNF141, HIVEP1, MAN1A2, ROCK2, PDZD8, DPP8, PDLIM5, MYOF, AFF4,
NEK7, ZMYND11, SBDS, LPP, SGMS2, HYCC2, PRKACB, XPR1, DTWD2, ESYT2, CLIP1, DDAH1, SEC24B, SDC2, CAMSAP2, SOX6, NEMF, DACT1, HIPK1, PCDHGA2, TMEM47, KIF5B, BTBD7, NAP1L3, PLCB1,
NTN4, LUZP1, SASH1, FER, LPGAT1, MIGA1, STX2, RAB6A, C5orf24, ATRN, JAG1, SGMS1, SPAG9, RSF1, KIAA0232, DORIP1, SETD7, MBNL1, TMEM168, TAOK1, AKAP11, ID4, PTAR1, FHIP2A, RALGAPB,
ZHX1, KIF1B, KDM1B, SLC12A6, VCAN, ZFP28, MINDY2, DPY19L3, NPTN, MICU3, AAK1, SEPTIN11, ZNF25, RNF19A, PCDHGB3, PABIR1, BRD10, DNAH10OS, SMURF1, KIF3A, ATP11B, DSTN, ARHGEF10, ZNF699, PARVA,
ANO6, SIPA1L1, ENDOD1, MAP1A, FZD7, MYO5A, ZFP69, RHOT1, KLHL20, CDC73, MMGT1, PCDHGA1, HCFC2, TMEM117, CEP290, PTPN21, ZNF398, CLCC1, KBTBD7, RP11-113D6.10, RAB2B, PGGT1B, CUL5, ARB2A, AGL,
EXOC5, SLC33A1, NHLRC2, GARRE1, RDX, AZIN1, PAFAH1B1, NECTIN3, SLC37A3, YAP1, KRAS, ZNF449, CCN2, NCKAP1, STK38L, KAZN, SLC30A4, TRIP11, ANKRD6, ALS2, PPP1R12A, RP11-693N9.2, TNKS2, SOS1, ZBTB21,
ARFIP1, SCYL2, SLAIN2, COG5, AKAP6, ARHGAP35, KLHL42, KMT5B, MAP3K7, HEATR5A, MAPK1, PEAK1, CALD1, RSPRY1, PPFIBP2, SGPP1, EXOC8, SLC1A4, ABHD13, NF1, ATRX, SMAP1, EIF4E3, SLMAP, RIMOC1,
DHX29, EVI5, FARP1, WDR41, ZNF136, UTP14C, PPP2R5E, ZNF41, FBXL3, SGCD, TEAD1, TMTC3, BAG5, HEY2, DYRK2, MORC3, MFAP3, PRKG1, PGAM1P5, ZNF433, MAP4K5, RNF11, EEA1, GHR, RAB3GAP2,
NOTCH3, SLC30A9, PHF20L1, LATS1, UBE2D4, AP1G1, FBXW11, SLC8A1, STX6, ACTA2, DICER1, ZNF304, CDC42BPA, PLEKHA8, FBXL17, PPM1L, DIXDC1, MOSPD2, CDKL5, NIPBL, CLOCK, BRAF, STK17A, PRDM10, ATXN1,
STK39, AP4E1, MTDH, SLC9A6, LCA5, HSPB2, TMCC1, FSTL1, KIDINS220, ASXL2, MAN2A1, ZNF507, SEL1L, KLHL9, TCAF1, STRN, PCDHGA7, MAP9, ZNF616, FKTN, SH3RF1, LMO7, STK32B, SLK, RAB23,
ABI1, CREB1, LMBRD2, COBLL1, UGGT2, MAP7D3, EPHA5, YWHAH, ELMOD2, ZNF532, RNF111, PHKB, RNF217, MEF2C, ARSJ, ATF6, TMEM181, RIC1, TMEM267, INO80D, WWP1, TBCEL, UBR1, KLHL28, BPTF
